Organism: Gallus gallus
Source: Gene Ontology annotations
Aspect: cellular component
Evidence codes: IEA electronic annotation

Genes annotated directly (1):
- BCOR (BCL6 corepressor): part of, IEA

GO term: BCOR complex
A protein-containing complex that monoubiquitinates histone H2A on K119, thus it facilitates the maintenance of the transcriptionally repressive state of some genes, such as BCL6. It consists of the corepressor BCOR or BCORL1, a Polycomb group (PcG) and a SCF ubiquitin ligase subcomplexes. In mammals, the core subunits of the complex include the PcG and PcG-associated proteins NSPC1, RING1, RNF2, and RYBP and the components of the SCF ubiquitin ligase, SKP1, and FBXL10.
Identifier: GO:0140261
Synonyms: BCL6 corepressor (BCOR) complex; BCOR/BCORL1 complex; non-canonical BCOR-PRC1.1 complex; non-canonical PRC1-BCOR complex; PRC1.1 complex
Parent terms: is a nuclear ubiquitin ligase complex
